Organism: Mus musculus
Source: MSigDB 2026.2.Mm, GO biological process

Members (72):
Erlin1 Sik1 Lpcat1 Asxl3 Dcaf5 Ubr4 Pdgfb Mup2 Dkkl1 Cyp7a1 Ormdl2 Sirt1 Ceacam2 Erlin2 Chlsn Rest Marchf6 Malrd1 Trib3 Prmt3 Wnt4 Acadvl Lpin1 Atg7 Gfi1
Ceacam1 Ccdc3 Snai1 Ggcx Ormdl1 Kat2b Angptl4 Abca2 Insig1 Klhl25 Tmx1 Atp1a1 Serpina12 Nr0b1 Gper1 Mup5 Wdtc1 Dkk3 Pibf1 Sphk1 Apoc1 Obp2a Snai2 Hrh1 Idi2
Prox1 Apoc3 Kif12 Mup1 Nr1h4 Nfkb1 Bmp2 Mup11 Apoe Fgf15 Pde8b Insig2 Pdgfa Mup4 Mup3 Acadl Bmp5 Fancd2os Cop1 Sirt2 Brca1 Ormdl3

Gene list: GOBP_NEGATIVE_REGULATION_OF_LIPID_BIOSYNTHETIC_PROCESS
negative regulation of lipid biosynthetic process
Exact source: GO:0051055
